NICARDIPINE
Homo sapiens, DGIdb

Targets (16):
- ABCB1 (ATP binding cassette subfamily B member 1): PharmGKB
- DRD1 (dopamine receptor D1): DTC
- MTOR (mechanistic target of rapamycin kinase): DTC
- CBX1 (chromobox 1): DTC
- NR1I2 (nuclear receptor subfamily 1 group I member 2): PharmGKB
- ATXN2 (ataxin 2): DTC
- ADORA3 (adenosine A3 receptor): inhibitor; GuideToPharmacology
- IL1B (interleukin 1 beta): NCI
- ATAD5 (ATPase family AAA domain containing 5): DTC
- CYP3A4 (cytochrome P450 family 3 subfamily A member 4): PharmGKB
- CACNA1C (calcium voltage-gated channel subunit alpha1 C): TEND, TdgClinicalTrial
- EHMT2 (euchromatic histone lysine methyltransferase 2): DTC
- PRL (prolactin): NCI
- AR (androgen receptor): DTC
- BDNF (brain derived neurotrophic factor): NCI
- SLC25A20 (solute carrier family 25 member 20): TTD
